MP_ABNORMAL_SMALL_INTESTINAL_CRYPT_CELL_PROLIFERATION
Mus musculus, MSigDB 2026.2.Mm, Mammalian Phenotype Ontology

anomaly in the ability of the cells that make up the tubular intestinal glands found in the mucosal membranes of the small intestine to undergo expansion by cell division

Exact source: MP:0010157

Members (6):
Tigar Stx2 Mex3a Ap1m2 Ctnnb1 Slc6a4
